Organism: Canis lupus familiaris
Source: Gene Ontology annotations
Aspect: molecular function
Evidence codes: IBA biological aspect of ancestor; IEA electronic annotation

Genes annotated directly (3):
- SGMS1: enables, IEA; IBA
- SGMS2: enables, IBA; IEA
- SAMD8 (sterile alpha motif domain containing 8): enables, IEA

GO term: sphingomyelin synthase activity
Catalysis of the reaction: 1,2-diacyl-sn-glycero-3-phosphocholine + ceramide = 1,2-diacyl-sn-glycerol + sphingomyelin.
Identifier: GO:0033188
Parent terms: is a phosphotransferase activity, for other substituted phosphate groups
